nuclear outer membrane-endoplasmic reticulum membrane network (GO:0042175)
Mus musculus, miEAA, GO Annotations indirect mature

microRNAs (7):
mmu-miR-491-5p mmu-miR-34b-5p mmu-miR-129-5p mmu-miR-5129-5p mmu-miR-149-5p mmu-miR-15a-5p mmu-miR-669n
